# negative regulation of integrin biosynthetic process (GO:0045720)

Organism: Mus musculus
Source: miEAA, GO Annotations indirect mature

microRNAs (2):
mmu-miR-340-5p, mmu-miR-503-5p
